muscle cell of abdominal 1 ventral acute muscle 1
Drosophila melanogaster, FlyBase phenotype annotations (phenotypic class, or the anatomical structure affected)

Any muscle cell (FBbt:00005074) that is part of some abdominal 1 ventral acute muscle 1 (FBbt:00058467).

Identifier: FBbt:00000644
Synonyms: A1 VA1 cell
Parent terms: is a muscle cell of A1-7 ventral acute muscle 1; is a abdominal 1 ventral acute muscle cell; part of abdominal 1 ventral acute muscle 1

Genes whose perturbation gives this phenotype (2):
- Ubx (Ultrabithorax): Ubx<9.22> (precursor) PMID:7600955
- Dr (Drop): Dr<Δ68> PMID:9486795
